V4L.papp
Caenorhabditis elegans, Alliance of Genome Resources curated wild-type expression

post-embryonic cell of pedigree V4L.papp

Identifier: WBbt:0007435
Parent terms: is a post-embryonic cell

Genes expressed here (1):
- lin-42 (PAS domain-containing protein;Period protein homolog lin-42): (Nematoda Life Stage, in situ reporter) PMID:10550049
